# muscular dystrophy-dystroglycanopathy type B4

Organism: Homo sapiens
Source: Rat Genome Database disease ontology annotations
Evidence codes: IAGP association of genotype and phenotype

A muscular dystrophy-dystroglycanopathy type B characterized by muscular dystropy resulting from impaired glycosylation of dystroglycan in the absence of intellectual impairment that has material basis in homozygous or compound heterozygous mutation in the FKTN gene on chromosome 9q31.2.

Genes annotated directly (1):
- FKTN (fukutin): IAGP from OMIM; IAGP from ClinVar PMID:10545611; IAGP from ClinVar PMID:17044012; 5 more

Identifier: DOID:0112379
Synonyms: congenital muscular dystrophy-dystroglycanopathy without impaired intellectual development, type B4; congenital muscular dystrophy, FKTN-related; MDDGB4; MUSCULAR DYSTROPHY-DYSTROGLYCANOPATHY (CONGENITAL WITHOUT INTELLECTUAL DISABILITY), TYPE B4; muscular dystrophy-dystroglycanopathy (congenital without mental retardation), type B, 4
Parent terms: is a autosomal recessive disease; is a muscular dystrophy-dystroglycanopathy type B
